facioscapulohumeral muscular dystrophy 4
Homo sapiens, Rat Genome Database disease ontology annotations

A facioscapulohumeral muscular dystrophy characterized by adult onset of progressive muscle weakness of the face and upper extremity muscles with disease progression that has material basis in the combination of a heterozygous mutation in the DNMT3B gene on chromosome 20q11 and presence of a haplotype on chromosome 4 that is permissive for DUX4 expression.

Identifier: DOID:0060918
Synonyms: facioscapulohumeral muscular dystrophy 4, digenic; facioscapulohumeral muscular dystrophy type 4; FSHD4
Parent terms: is a digenic disease; is a facioscapulohumeral muscular dystrophy
Evidence codes: IAGP association of genotype and phenotype

Genes annotated directly (1):
- DNMT3B (DNA methyltransferase 3 beta): IAGP from ClinVar; IAGP from OMIM; IAGP from ClinVar PMID:21796119; 1 more
